positive regulation of mRNA catabolic process
Homo sapiens, Gene Ontology annotations

Any process that increases the rate, frequency, or extent of a mRNA catabolic process, the chemical reactions and pathways resulting in the breakdown of RNA, ribonucleic acid, one of the two main type of nucleic acid, consisting of a long, unbranched macromolecule formed from ribonucleotides joined in 3',5'-phosphodiester linkage.

Identifier: GO:0061014
Parent terms: is a positive regulation of catabolic process; is a regulation of mRNA catabolic process; is a positive regulation of mRNA metabolic process
Regulates: positively regulates mRNA catabolic process
Child terms with annotated genes: positive regulation of nuclear-transcribed mRNA poly(A) tail shortening (12); mRNA destabilization (191); positive regulation of nuclear-transcribed mRNA catabolic process, deadenylation-dependent decay (13); positive regulation of deadenylation-independent decapping of nuclear-transcribed mRNA (1); negative regulation of 3'-UTR-mediated mRNA stabilization (3); positive regulation of nuclear-transcribed mRNA catabolic process, nonsense-mediated decay (3)
Aspect: biological process
Evidence codes: IBA biological aspect of ancestor; IDA direct assay; IEA electronic annotation; IMP mutant phenotype; ISS sequence or structural similarity

Genes annotated directly (15):
- KHSRP (KH-type splicing regulatory protein): involved in, IDA PMID:16126846
- UPF1 (UPF1 RNA helicase and ATPase): involved in, IDA PMID:24726324; IMP (has input SMG1) PMID:25225333
- ZC3HAV1 (zinc finger CCCH-type containing, antiviral 1): involved in, IDA PMID:21876179; IBA
- CNOT1 (CCR4-NOT transcription complex subunit 1): involved in, IMP PMID:22977175
- RC3H1 (ring finger and CCCH-type domains 1): involved in, IEA
- TTC5 (tetratricopeptide repeat domain 5): involved in, IMP PMID:31727855
- METTL16 (methyltransferase 16, RNA N6-adenosine): involved in, IEA
- ZFP36 (ZFP36 zinc finger CCCH-type): involved in, IEA
- PRR5L (proline rich 5 like): involved in, IMP PMID:21964062
- GTPBP1 (GTP binding protein 1): involved in, ISS; IEA
- CNOT7 (CCR4-NOT transcription complex subunit 7): involved in, IMP PMID:23386060; IMP (has input ICAM1; has input CXCL8) PMID:25038453
- ZC3H12A (zinc finger CCCH-type containing 12A): involved in, IDA PMID:19909337; ISS; IEA
- MOV10 (Mov10 RNA helicase): involved in, IDA PMID:24726324
- PNPT1 (polyribonucleotide nucleotidyltransferase 1): involved in, IMP PMID:16410805; IEA
- CNOT8 (CCR4-NOT transcription complex subunit 8): involved in, IMP PMID:22977175

Further genes annotated to more specific terms (191):
MIR206, AGO3, CNOT12, MIRLET7E, MIR625, MIR204, PIWIL1, MIR337, MIR27A, MIR137, MIR486-1, TNRC6C, NANOS2, PABPN1L, ROCK2, MIR517C, EDC3, XRN1, CPEB3, MIR485, MIR885, DCPS, RC3H2, MIR520C, MIR125B1,
MIR9-1, PABPC1, HELZ, MIR373, YTHDF3, MIR214, MIR708, MIRLET7B, DDX6, MIR423, DCP1B, PATL1, MIR34B, DCP1A, MIR519D, MIR30B, TNRC6B, TUT1, CNOT9, NT5C3B, ROCK1, METTL14, KHNYN, PIWIL2, MIR181D,
YTHDF2, MIR212, UPF3B, MIR4286, MIR329-1, MIR96, MIR130A, MIR19A, DND1, MIR133A1, CNOT3, DHX36, ZC3H12D, METTL3, PUM2, RBM24, ZC3H12B, GIGYF2, NANOS1, MIR106A, PLEKHN1, UPF2, MIR181A2, ZC3H12C, MIR20A,
PAN3, MIR103B1, QKI, SAMD4B, MIR302A, LSM1, MIR495, LSM2, MIR544A, MIR663A, YTHDF1, MIR135B, TUT4, MIR1-1, EDC4, CELF1, CNOT10, LSM7, FTO, NYNRIN, MIR342, MIR340, ZFP36L2, AGO2, MIR93,
MIR106B, TRIM71, DCP2, GTSF1, ELAVL1, MIR181C, LSM4, PAN2, TOB1, MIR210, MEX3D, LSM5, NOCT, MIR192, MIRLET7C, CNOT11, LSM3, MIR195, PATL2, MIR223, MIR191, MIR190B, MIR24-1, MIR145, MIR665,
MIR200B, MIR199B, MIR365A, MIR203A, LSM6, MIR200C, TARDBP, MIR497, MIR128-1, MIR149, MIR100, MIR142, MIR211, MIR151A, MIR320A, TUT7, MIR424, MIR543, MIR519A1, MIRLET7A1, RIDA, MIR20B, MIR27B, MIR19B1, MIR130B,
MIR29B1, ZFP36L1, PDE12, MIR517A, MIR185, MIR562, SAMD4A, DIS3L2, TNRC6A, MIR18A, ALKBH5, MIR140, MIR326, MIR501, NANOS3, PUM1, CNOT2, PNLDC1, PABPN1, MIR302C, MIR491, BTG2, MIR125A, MIR146A, FXR1,
EIF4ENIF1, MIR655, CNOT6L, MIR23A, DIS3, HNRNPD, MIR181B1, MIR483, FXR2, MIR98, MIR193A, MIR26B, CNOT4, CNOT6, MIR608, PARN
